Nepenthes ventricosa x Nepenthes alata: curated Gene Ontology annotations
Source: UniProt-GOA
Evidence codes: EXP inferred from experiment; IDA direct assay

endopeptidase activity (molecular function, GO:0004175)
- C0HLV2 (Protein neprosin): enables, IDA PMID:27481162; enables, IDA PMID:28404794; enables, IDA PMID:35915115

oligopeptidase activity (molecular function, GO:0070012)
- C0HLV2: enables, IDA PMID:27481162; enables, IDA PMID:28404794

serine-type endopeptidase activity (molecular function, GO:0004252)
- C0HLV2: enables, EXP PMID:28404794; enables, EXP PMID:27481162; enables, EXP PMID:35915115

extracellular region (cellular component, GO:0005576)
- C0HLV2: located in, IDA PMID:27481162
